pyrimidine nucleotide transport
Drosophila melanogaster, Gene Ontology annotations

The directed movement of a pyrimidine nucleotide, any compound consisting of a pyrimidine nucleoside esterified with (ortho)phosphate, into, out of or within a cell.

Identifier: GO:0006864
Parent terms: is a nucleotide transport
Child terms with annotated genes: pyrimidine nucleotide import into mitochondrion (1)
Aspect: biological process
Evidence codes: IEA electronic annotation

Genes annotated directly (1):
- Rim2 (Replication in mitochondria 2): involved in, IEA
